Regulator: mmu-miR-133a-5p
Species: Mus musculus
Database: RegNetwork

Targets (40):
Arhgap21, Arid2, Bbx, Bptf, Ccdc85a, Cdc27, Chd9, Creb5, Ddb1, Dhtkd1, Dlg3, Dmxl2, Epha7, Ets2, Gdf6, Icam1, Kcnk13, Kdm5a, Kdm5b, Marcks, Melk, Mxi1, Nova1, Onecut2, Orc5,
Pias1, Pik3r1, Ppp1r12a, Rb1cc1, Rhoa, Rnf19b, Sat1, Sec22a, Setbp1, Tceal3, Tceal5, Tceal6, Vezf1, Zfpm2, Zic2
